Organism: Homo sapiens
Source: miEAA, miRWalk GO mature

microRNAs (15):
hsa-miR-335-5p hsa-miR-195-5p hsa-miR-124-3p hsa-miR-802 hsa-miR-331-3p hsa-miR-199a-5p hsa-miR-212-3p hsa-miR-19a-3p hsa-miR-148b-3p hsa-miR-155-5p hsa-miR-425-3p hsa-miR-122-5p hsa-miR-125b-5p hsa-miR-92a-3p hsa-miR-199a-3p

microRNA set: GO0001964 startle response
